Organism: Homo sapiens
Source: miEAA, miRTarBase mature

microRNAs (166):
hsa-miR-106a-5p, hsa-miR-106b-5p, hsa-miR-1193, hsa-miR-122b-3p, hsa-miR-1251-5p, hsa-miR-1252-5p, hsa-miR-1253, hsa-miR-1267, hsa-miR-1279, hsa-miR-1287-3p, hsa-miR-129-1-3p, hsa-miR-129-2-3p, hsa-miR-129-5p, hsa-miR-1292-5p, hsa-miR-130a-3p, hsa-miR-130b-3p, hsa-miR-132-3p, hsa-miR-133a-3p, hsa-miR-138-5p, hsa-miR-139-3p, hsa-miR-140-5p, hsa-miR-1468-3p, hsa-miR-151a-5p, hsa-miR-17-5p, hsa-miR-185-3p,
hsa-miR-191-5p, hsa-miR-19a-3p, hsa-miR-19b-3p, hsa-miR-203a-5p, hsa-miR-204-5p, hsa-miR-20a-5p, hsa-miR-20b-5p, hsa-miR-21-3p, hsa-miR-211-5p, hsa-miR-212-3p, hsa-miR-2392, hsa-miR-25-3p, hsa-miR-2681-5p, hsa-miR-299-5p, hsa-miR-301a-3p, hsa-miR-301b-3p, hsa-miR-3065-5p, hsa-miR-30a-5p, hsa-miR-30b-5p, hsa-miR-30c-5p, hsa-miR-30d-5p, hsa-miR-30e-5p, hsa-miR-31-5p, hsa-miR-3127-3p, hsa-miR-3134,
hsa-miR-3158-5p, hsa-miR-3163, hsa-miR-3187-3p, hsa-miR-32-5p, hsa-miR-335-5p, hsa-miR-338-3p, hsa-miR-340-5p, hsa-miR-3529-3p, hsa-miR-3613-3p, hsa-miR-3616-5p, hsa-miR-3618, hsa-miR-3622b-5p, hsa-miR-363-3p, hsa-miR-3658, hsa-miR-3662, hsa-miR-3666, hsa-miR-367-3p, hsa-miR-369-3p, hsa-miR-4276, hsa-miR-4278, hsa-miR-4279, hsa-miR-4295, hsa-miR-4307, hsa-miR-4315, hsa-miR-432-3p,
hsa-miR-4428, hsa-miR-4434, hsa-miR-4435, hsa-miR-4470, hsa-miR-4475, hsa-miR-4516, hsa-miR-4531, hsa-miR-454-3p, hsa-miR-4656, hsa-miR-4659a-5p, hsa-miR-4659b-5p, hsa-miR-4687-5p, hsa-miR-4688, hsa-miR-4701-5p, hsa-miR-4720-5p, hsa-miR-4776-3p, hsa-miR-4790-5p, hsa-miR-4795-5p, hsa-miR-4799-3p, hsa-miR-4802-3p, hsa-miR-489-3p, hsa-miR-5190, hsa-miR-519a-3p, hsa-miR-519b-3p, hsa-miR-519c-3p,
hsa-miR-519d-3p, hsa-miR-526b-3p, hsa-miR-539-5p, hsa-miR-548a-3p, hsa-miR-548ac, hsa-miR-548ae-3p, hsa-miR-548ah-3p, hsa-miR-548aj-3p, hsa-miR-548aj-5p, hsa-miR-548am-3p, hsa-miR-548aq-3p, hsa-miR-548ar-3p, hsa-miR-548aw, hsa-miR-548az-3p, hsa-miR-548az-5p, hsa-miR-548bb-3p, hsa-miR-548c-3p, hsa-miR-548d-3p, hsa-miR-548e-3p, hsa-miR-548f-3p, hsa-miR-548f-5p, hsa-miR-548g-5p, hsa-miR-548h-3p, hsa-miR-548j-3p, hsa-miR-548s,
hsa-miR-548t-5p, hsa-miR-548x-3p, hsa-miR-548x-5p, hsa-miR-548z, hsa-miR-555, hsa-miR-5571-5p, hsa-miR-5582-3p, hsa-miR-5588-5p, hsa-miR-5590-5p, hsa-miR-561-3p, hsa-miR-5684, hsa-miR-5703, hsa-miR-573, hsa-miR-576-3p, hsa-miR-588, hsa-miR-596, hsa-miR-602, hsa-miR-6082, hsa-miR-6085, hsa-miR-618, hsa-miR-6740-5p, hsa-miR-6743-5p, hsa-miR-6749-3p, hsa-miR-6756-3p, hsa-miR-6779-3p,
hsa-miR-6789-5p, hsa-miR-6813-5p, hsa-miR-6824-5p, hsa-miR-6832-3p, hsa-miR-6853-5p, hsa-miR-6882-5p, hsa-miR-6884-3p, hsa-miR-6885-3p, hsa-miR-6886-3p, hsa-miR-7159-5p, hsa-miR-7845-5p, hsa-miR-92a-3p, hsa-miR-92b-3p, hsa-miR-93-5p, hsa-miR-95-5p, hsa-miR-98-5p

microRNA set: SOX4
